Organism: Homo sapiens
Source: ChEA3 tissue library, cervix
Content: genes co-expressed with the factor in samples of this tissue

Co-expressed genes (300):
AC006115.6, GHRHR, OR2A42, RP11-569D9.5, OR8B1P, RP11-727A23.8, AC011295.1, RP11-192I24.1, GOLGA2P2Y, HMGN2P47, DGKK, CTB-161M19.2, FAM74A3, DCDC2C, AC104389.32, OR7E12P, HMGN2P20, RP3-511B24.5, NUTF2P3, MOXD2P, RP11-1396O13.1, RP11-98F19.1, CR392000.1, R3HDM2P1, AC125634.1,
HMGN2P30, FAM25C, MUC5B, TEX12, TRAV8-3, IGHD, AC007228.8, AC007283.4, OR7E106P, REM1, RP11-1281K21.2, VWFP1, BEND3P2, RP11-218C23.1, TPTE2, FOXI2, AC018804.6, RP11-231I13.2, AC007389.1, OR5H8, GPR55, RP11-475I24.9, CTD-2207L17.1, RP11-351O2.2, CALML3,
RP1-20N18.10, RP11-294C11.3, RP11-656G20.1, C3orf85, CYP2G2P, IGKV1D-13, CKS1BP7, PRR13P1, RHOXF1P1, GLYATL1P1, FEZF2, OR51B5, RP11-335G20.7, RPL23AP49, ENPP7P2, MRPS6P2, RP11-464D20.2, TCL1B, RP11-583F24.7, RP11-58C22.1, DBH, TMEM229A, HHATL, DEFA5, RP11-506K19.1,
HMGB1P35, OR3A2, RP11-241I20.5, IGHE, LRCOL1, RP4-809F18.1, MS4A15, RP11-100G15.12, SIGLEC17P, RP11-231C14.6, MYBPC1, LRRC9, TPBGL, PRAC2, YWHAEP7, TMEM191B, RP11-74M13.5, KDM4E, IGKJ3, PDE4DIPP4, RP11-502M1.1, TSSK1B, RP1-302G2.5, RP11-403P17.5, RP11-294C11.9,
GRIFIN, FIGNL2, RASA4DP, IGKV1-6, RP11-157L3.6, FOXS1, RP11-613H2.1, RP11-132M7.2, IGF2, FAM238A, LINC02881, SPNS3, PARP4P3, RP11-322N21.2, ENPP7P5, BTG1P1, CTB-16J4.1, WFIKKN2, LILRP2, AC213203.1, HCG22, RP11-17M15.2, ADAM6, CALCB, RAB40AL,
AC144568.4, RP11-986G18.3, RP11-241F15.7, ITLN2, HSFY2, RNY4P13, LINC02572, CTD-2666L21.1, RP4-803A2.2, FAM90A1, ST13P10, CRNN, AC131097.4, RPS21P4, RP11-1036E20.7, SAA2-SAA4, AC130709.1, RP11-322E11.6, RP11-402G3.5, OR52V1P, OR8B6P, PGBD4P3, PFN1P10, DIRC3, C1QTNF9,
OR7E101P, FER1L6, RFX4, CYP4F24P, GOLGA8M, DSG1, OR51C1, RP11-369J21.13, CFAP99, PNOC, OR5AH1P, FXYD6, ANKFN1, RNF186, AC055876.1, AC007237.2, NOS2, GPAA1P1, TFF3, SYT14P1, OR4A40P, NRXN1, AC016582.2, AC012501.3, RP11-182J1.14,
RBBP4P2, RAB44, NUP210P3, OR5BT1P, MUCL3, RP11-166N6.3, PFN1P3, ENDOU, RP11-123K3.4, AC244489.1, MUC3A, CEACAM20, KRTAP5-2, FAM86FP, IGSF22, FAM3D, RP11-505K9.4, TRGV1, FOXD3, GUCY2C, RP11-206L10.8, AC009120.3, RP11-404P21.9, CCDC196, RP11-382B18.5,
NIPA2P1, FAM135B, SPDYE18, PGAM2, SPATA20P1, OR8T1P, RP11-301M17.1, SSPOP, CH17-385C13.2, IGKJ2, CSNK2A3, MIPEPP3, CROCC2, MRPL35P3, SMIM10L2A, GS1-259H13.13, RP11-576N17.3, PRSS51, THBS4, LDC1P, ACSM1, RP11-236F9.2, PLAC9, RFLNA, RP11-65B7.2,
PFN1P4, H3-7, GRM5, RP11-266K4.1, GPR79P, RSU1P3, NKX6-2, PRSS2, VPS11, HLA-W, RP11-119D9.4, CADM3, KCNK4, ENO4, UGT2B7, ATE1OSP, RAB6C-AS1, H3P4, RP11-141C7.2, DEFB109D, TBC1D26, AC073464.7, SPDYE15, HMGN2P15, SLC7A4,
RP11-15B24.3, RP11-144C15.1, ALDH3B2, CRHBP, TMC3, TUBA3D, ANTXRLP1, UBE2Q2P16, ZNF727, AC007677.2, BLID, ADH1A, REG3A, ERICH6, CCDC179, RP11-96C23.11, CH17-13I23.3, ENPP7P4, RP11-848G14.2, ADAD2, AF011889.5, TEX26, CSPG4P5, OR5BK1P, ACSM5P1,
CSPG4P11, OR7E13P, CDR1, DES, RP11-23J9.7, RP11-686G8.1, AC005779.2, IDSP1, CAPN3, FAM90A2P, MUC22, TDH, RP13-726E6.2, CTC-250P20.2, CTD-2285G11.1, NUS1P2, RP13-33H18.1, FAM91A3P, BMS1P21, ADH1C, GPR146, ACSM5, IGKJ1, DPYS, SCGB2A2

Transcription factor: NKX2-2 (NK2 homeobox 2)
